Organism: Homo sapiens
Source: Harmonizome dataset Pathway Commons Protein-Protein Interactions
Set type: interacting protein
Association: protein-protein associations from low-throughput or high-throughput protein-protein interaction data
Measurement: association by data aggregation

Genes (59):
- ITGAD (integrin subunit alpha D)
- JUP (junction plakoglobin)
- RAB11A (RAB11A, member RAS oncogene family)
- AP2A2 (adaptor related protein complex 2 subunit alpha 2)
- SPTAN1 (spectrin alpha, non-erythrocytic 1)
- GRIA3 (glutamate ionotropic receptor AMPA type subunit 3)
- PTPRF (protein tyrosine phosphatase receptor type F)
- DRD2 (dopamine receptor D2)
- FGA (fibrinogen alpha chain)
- REST (RE1 silencing transcription factor)
- CAMK2A (calcium/calmodulin dependent protein kinase II alpha)
- SPTBN1 (spectrin beta, non-erythrocytic 1)
- PPFIA2 (PPFI scaffold protein A2)
- CTNNB1 (catenin beta 1)
- GRIK5 (glutamate ionotropic receptor kainate type subunit 5)
- CTNND1 (catenin delta 1)
- SQSTM1 (sequestosome 1)
- CACNG2 (calcium voltage-gated channel auxiliary subunit gamma 2)
- CDH2 (cadherin 2)
- ITGB2 (integrin subunit beta 2)
- CSPG4 (chondroitin sulfate proteoglycan 4)
- CAMK2D (calcium/calmodulin dependent protein kinase II delta)
- GRIN1 (glutamate ionotropic receptor NMDA type subunit 1)
- FGB (fibrinogen beta chain)
- GRIN2C (glutamate ionotropic receptor NMDA type subunit 2C)
- GRIN2D (glutamate ionotropic receptor NMDA type subunit 2D)
- AP2A1 (adaptor related protein complex 2 subunit alpha 1)
- SDCBP (syndecan binding protein)
- NEFL (neurofilament light chain)
- GRIA1 (glutamate ionotropic receptor AMPA type subunit 1)
- ITGA11 (integrin subunit alpha 11)
- MYO5A (myosin VA)
- PRKCG (protein kinase C gamma)
- FGG (fibrinogen gamma chain)
- AP2B1 (adaptor related protein complex 2 subunit beta 1)
- ITGB1 (integrin subunit beta 1)
- ITGA10 (integrin subunit alpha 10)
- GTF3C2 (general transcription factor IIIC subunit 2)
- GRIP2 (glutamate receptor interacting protein 2)
- PICK1 (protein interacting with PRKCA 1)
- ITGA2 (integrin subunit alpha 2)
- AKAP9 (A-kinase anchoring protein 9)
- GRIK2 (glutamate ionotropic receptor kainate type subunit 2)
- CAMK2B (calcium/calmodulin dependent protein kinase II beta)
- PRKCB (protein kinase C beta)
- CACNG5 (calcium voltage-gated channel auxiliary subunit gamma 5)
- GRID2 (glutamate ionotropic receptor delta type subunit 2)
- CAMK2G (calcium/calmodulin dependent protein kinase II gamma)
- GRIN2B (glutamate ionotropic receptor NMDA type subunit 2B)
- GRIP1 (glutamate receptor interacting protein 1)
- NSF (N-ethylmaleimide sensitive factor, vesicle fusing ATPase)
- DLG4 (discs large MAGUK scaffold protein 4)
- AP2M1 (adaptor related protein complex 2 subunit mu 1)
- ITGA1 (integrin subunit alpha 1)
- GRIN2A (glutamate ionotropic receptor NMDA type subunit 2A)
- AP2S1 (adaptor related protein complex 2 subunit sigma 1)
- ACTN2 (actinin alpha 2)
- CTNNA1 (catenin alpha 1)
- PRKCA (protein kinase C alpha)

Gene list: GRIA2
glutamate receptor, ionotropic, AMPA 2. Glutamate receptors are the predominant excitatory neurotransmitter receptors in the mammalian brain and are activated in a variety of normal neurophysiologic processes. This gene product belongs to a family of glutamate receptors that are sensitive to alpha-amino-3-hydroxy-5-methyl-4-isoxazole propionate (AMPA), and function as ligand-activated cation channels. These channels are assembled from 4 related subunits, GRIA1-4. The subunit encoded by this gene (GRIA2) is subject to RNA editing (CAG->CGG; Q->R) within the second transmembrane domain, which is thought to render the channel impermeable to Ca(2+). Human and animal studies suggest that pre-mRNA editing is essential for brain function, and defective GRIA2 RNA editing at the Q/R site may be relevant to amyotrophic lateral sclerosis (ALS) etiology. Alternative splicing, resulting in transcript variants encoding different isoforms, (including the flip and flop isoforms that vary in their signal transduction properties), has been noted for this gene. [provided by RefSeq, Jul 2008] (NCBI Entrez Gene Database, 2891)
Link: http://www.ncbi.nlm.nih.gov/gene/2891
